Organism: Mus musculus
Source: Gene Ontology annotations
Aspect: cellular component
Evidence codes: IBA biological aspect of ancestor; IDA direct assay; IEA electronic annotation; IPI physical interaction; ISO sequence orthology; TAS traceable author statement

Genes annotated directly (16):
- Myh14: part of, IDA PMID:14594953; IEA
- Myh3: part of, IDA PMID:1728586; IEA
- Myo5a: part of, IDA PMID:11706052; IDA PMID:12403814; IEA
- Myh6: part of, IDA (part of heart left ventricle) PMID:15001446; IDA (part of skeletal muscle tissue) PMID:8482409; IDA (part of cardiac muscle tissue) PMID:9884344; IEA
- Myh7: part of, IDA (part of skeletal muscle tissue) PMID:8482409; IDA (part of cardiac muscle tissue) PMID:9884344; IEA
- Myh9: part of, IDA (part of liver) PMID:8482409; IDA (part of telencephalon) PMID:8482409; IDA (part of cerebellum) PMID:8482409; IDA (part of thymus) PMID:8482409; 7 more
- Myh8: part of, IDA PMID:1728586; IEA
- Myl6: part of, TAS PMID:2304459
- Myh11: part of, IDA PMID:8593698; IEA
- Myl3: part of, ISO
- Myh10: part of, IDA (part of liver) PMID:8482409; IDA (part of telencephalon) PMID:8482409; IDA (part of cerebellum) PMID:8482409; IDA (part of thymus) PMID:8482409; 8 more
- Myl6b: part of, TAS PMID:2304459
- Bmf (BCL2 modifying factor): part of, IDA PMID:11546872; IPI with Dynll2 PMID:11546872; IBA
- Myo16: part of, IEA; IBA; ISO
- Myo1d: part of, IEA; ISO
- Myo7a: part of, IEA; ISO

Genes annotated directly: part of, IEA (30):
Myo1c, Myh2, Myo5b, Ccdc102a, Myo1h, Myh7b, Myo6, Myo3a, Myo5c, Myo19, Myo7b, Myo18a, Myo1e, Myo18b, Myo10, Myo15b, Myo1f, Myh4, Cgn, Myo1a, Myh1, Myo9a, Myo9b, Myo1g, Myo15a,
Myh13, Cgnl1, Myo1b, Myo3b, Myh15

Further genes annotated to more specific terms (8):
Dynll2 Limch1 Mlph Myl1 Myl12b Myl4 Myl9 Ttn

GO term: myosin complex
A protein complex, formed of one or more myosin heavy chains plus associated light chains and other proteins, that functions as a molecular motor; uses the energy of ATP hydrolysis to move actin filaments or to move vesicles or other cargo on fixed actin filaments; has magnesium-ATPase activity and binds actin. Myosin classes are distinguished based on sequence features of the motor, or head, domain, but also have distinct tail regions that are believed to bind specific cargoes.
Identifier: GO:0016459
Parent terms: is a protein-containing complex; part of actin cytoskeleton
Child terms with annotated genes: myosin II complex (25); unconventional myosin complex (10); actomyosin, myosin complex part (1)
